GO term: asymmetric neuroblast division
Species: Drosophila melanogaster
Database: Gene Ontology annotations
Description: The process resulting in the physical partitioning and separation of a neuroblast into two daughter cells with different developmental potentials.
Identifier: GO:0055059
Parent terms: is a asymmetric cell division; is a cell fate commitment; is a neuroblast division
Child terms with annotated genes: establishment or maintenance of neuroblast polarity (13); asymmetric neuroblast division resulting in ganglion mother cell formation (2)
Aspect: biological process
Evidence codes: IBA biological aspect of ancestor; IEA electronic annotation; IGI genetic interaction; IMP mutant phenotype; IPI physical interaction; TAS traceable author statement

Genes annotated directly (34):
- pros (prospero): involved in, IMP PMID:19619498
- Ggamma1 (G protein gamma subunit 1): involved in, IMP PMID:14981094; IBA
- CG43324 (uncharacterized protein): involved in, IBA
- mira (miranda): involved in, TAS PMID:12593977
- eas (easily shocked): involved in, IMP PMID:15766757
- loco (locomotion defects): involved in, IMP PMID:15937221
- wake (wide awake): involved in, IMP PMID:25088559
- pon (partner of numb): involved in, TAS PMID:12137730
- esg (escargot): involved in, IGI with wor, sna PMID:12526793; IEA
- pins (partner of inscuteable): involved in, IMP PMID:12526793; IMP PMID:17507418
- insc (inscuteable): involved in, IGI with Galphai PMID:12526793; IGI with pins PMID:12526793
- par-6 (par-6): involved in, IGI with mts PMID:19690050
- Cep135 (Centrosomal protein 135kDa): involved in, IMP PMID:24954048
- CycA (Cyclin A): involved in, IMP PMID:16139215
- sna (snail): involved in, IGI with wor, esg PMID:12526793; IEA
- wor (worniu): involved in, IGI with sna, esg PMID:12526793; IEA
- Galphai (G protein alpha subunit i): involved in, IMP PMID:12526793; IMP PMID:12925708
- baz (bazooka): involved in, IGI with pins PMID:12526793; IMP PMID:14981094
- clu (clueless): involved in, IGI with l(2)gl PMID:23835532; IGI with park PMID:23835532; IMP PMID:23835532; IPI with baz PMID:23835532; 1 more
- CG12605 (uncharacterized protein): involved in, IEA
- ana2 (anastral spindle 2): involved in, IMP PMID:21920316
- Gbeta13F (G protein beta subunit 13F): involved in, IMP PMID:12925708
- Lkb1 (Lkb1 kinase): involved in, IMP PMID:17507418
- Cdk1 (Cyclin-dependent kinase 1): involved in, IMP PMID:11234018
- l(2)gl (lethal (2) giant larvae): involved in, IGI with mts PMID:19690050
- mud (mushroom body defect): involved in, IMP PMID:19619498
- flfl (falafel): involved in, IMP PMID:19204120
- numb (numb): involved in, IMP PMID:16139215
- Ankle2 (Ankle2): acts upstream of or within, IMP PMID:31735666
- aPKC (atypical protein kinase C): involved in, IGI with pins PMID:12526793
- scrt (scratch): involved in, IEA
- cnn (centrosomin): involved in, IMP PMID:19619498
- mts (microtubule star): involved in, IGI with l(2)gl PMID:19690050; IGI with par-6 PMID:19690050
- Kah (Kahuli): involved in, IEA

Further genes annotated to more specific terms (10):
- Cdc42 (Cell division cycle 42)
- Arl2 (ADP ribosylation factor-like 2)
- brat (brain tumor)
- Tbcd (Tubulin-binding cofactor D)
- Sgt1 (suppressor-of-G2-allele-of-skp1)
- tws (twins)
- Zif (Zinc-finger protein)
- mgr (merry-go-round)
- Pfdn2 (Prefoldin 2)
- msps (mini spindles)
